Fasting blood glucose measurement
Homo sapiens, DisGeNET, all sources

UMLS: C0428568
Class: Laboratory Procedure

Score 0.1 to 0.3 (96):
ADCY2, ADCY5, AMT, MYRF, TMEM258, CD44, CDC5L, FOXN3, CRY2, CTNNA2, DGKB, DSCAM, GCK, GCKR, GIPR, GLP1R, GRB10, IGF1R, PDX1, FADS1, MKLN1, MPV17, MTNR1B, NDUFS3, PCSK1,
POLD2, PPM1G, PROX1, RREB1, SGCD, SLC2A2, SORL1, TCF7L2, TNNI3, TOP1, WARS1, WFS1, SYMPK, ELP1, MADD, ABCB11, SLC5A6, FADS2, MRPL33, BABAM2, HDAC9, FCHSD2, IGF2BP2, YKT6, WDR4,
GPN1, ZHX3, KANK1, MTCH2, DHRS7B, IFT172, RGS17, GLS2, PACSIN3, ARHGEF3, VTA1, QPCTL, VPS13C, TMEM214, CDKAL1, KBTBD4, CFAP44, DPYSL5, SMCO4, TRIM54, SPC25, G6PC2, CARD9, CSTPP1, ZMAT4,
SUGCT, HKDC1, SPATA31H1, ZNF512, KDM2B, MED30, CREB3L1, RAPGEF4-AS1, ARAP1, LINC00261, SLC30A8, GLIS3, SLC39A12, CERS6, SPRYD4, DNLZ, ZBED3-AS1, PROX1-AS1, PLCG1-AS1, LNCNEF, CAST
